GO term: MLL1/2 complex
Species: Canis lupus familiaris
Database: Gene Ontology annotations
Description: A protein complex that can methylate lysine-4 of histone H3, and which contains either of the protein subunits MLL1 or MLL2 in human, or equivalent in other species.
Identifier: GO:0044665
Synonyms: Trx-containing complex
Parent terms: is a histone methyltransferase complex
Child terms with annotated genes: MLL1 complex (22)
Aspect: cellular component
Evidence codes: IBA biological aspect of ancestor; IEA electronic annotation

Genes annotated directly (1):
- MEN1 (menin 1): part of, IEA; IBA

Genes annotated directly: part of, IEA (4):
- DPY30 (dpy-30 histone methyltransferase complex regulatory subunit)
- KMT2B (lysine methyltransferase 2B)
- HCFC1 (host cell factor C1)
- RBBP5 (RB binding protein 5, histone lysine methyltransferase complex subunit)

Further genes annotated to more specific terms (18):
BACC1, CHD8, E2F6, INO80C, KAT8, KMT2A, MCRS1, MGA, PHF20, PRPF31, RNF2, RUVBL1, RUVBL2, SENP3, TAF4, TAF6, TAF7, TEX10
